# Albinism, Ocular

Organism: Homo sapiens
Source: DisGeNET, all sources
Class: Congenital Abnormality

Score 0.3 or more (3):
GPR143, AP3D1, GNAI3

Score 0.1 to 0.3 (20):
SLC24A5, TYR, TYRP1, HPS1, MITF, AP3B1, HPS6, RERE, LYST, GABRD, SKI, KCNAB2, HPS5, PMPCA, BLOC1S6, EPG5, PRDM16, DTNBP1, HPS4, BLOC1S3

Score below 0.1, mostly text-mined (14):
OCA2, STS, TBL1X, SLC45A2, ABCA4, SHROOM2, FGL1, CLCN4, PAX6, PLXNA2, HERC2, FNDC3A, FRMD7, SLC38A8

UMLS: C0078917
